Cell type: Basal cell, Esophagus
Species: Mus musculus
Database: CellMarker 2.0
Cell Ontology: CL:0000646
Papers: A biomechanical switch regulates the transition towards homeostasis in oesophageal epithelium. Nature cell biology 2021 (PMID 33972733) | Single cell transcriptomic analysis reveals cellular diversity of murine esophageal epithelium. Nature communications 2022 (PMID 35443762)
Tissue: Esophagus
Condition: normal

Marker genes (7):
- Krt14 (keratin 14): experiment (PMID 33972733)
- Itgb1 (integrin beta 1 (fibronectin receptor beta)): experiment (PMID 33972733)
- Krt15 (keratin 15): experiment (PMID 35443762)
- Itga6 (integrin alpha 6): experiment (PMID 33972733)
- Trp63 (transformation related protein 63): experiment (PMID 35443762)
- Sox2 (SRY (sex determining region Y)-box 2): experiment (PMID 35443762)
- Col17a1 (collagen, type XVII, alpha 1): experiment (PMID 35443762)
